ZNF727 (zinc finger protein 727)
Homo sapiens, ChEA3 tissue library, skin

Content: genes co-expressed with the factor in samples of this tissue

Co-expressed genes (300):
RP11-73B2.6, RP11-44F21.4, VWA2, AC080125.1, TDRD5, MROH3P, OSBPL9P4, RP11-637O19.3, GPRASP3P1, NTF6G, BNIP3P30, RP11-339F13.2, RP11-393K19.1, SLC9B1P3, RP11-356C4.6, REXO1L2P, NIPA2P1, VN2R10P, AC136352.2, USP17L21, USP17L19, FAM231A, USP17L12, TAAR1, OR52M1,
BNIP3P36, AC006499.4, MRGPRG, RP11-81M19.1, TFAP2D, TRIM51HP, RP3-437C15.2, OR51G2, RP11-735A19.2, SCGB1D5P, RP11-200A13.3, RP11-69H14.9, OR51A6P, GGTLC3, OR6M3P, RP11-451H23.2, AP000435.3, NIPA2P5, OR2AJ1, OR10T1P, OR6K2, NOS2P1, RP4-730D4.1, PPP1R26P2, OR5D14,
RP11-129H15.4, GGTLC1, MRPS17P9, SOCS5P2, CICP2, NOS2P2, GGTLC2, GS1-590J6.2, CYP2D6, FAM90A17, RP11-44K6.5, PHKG1P2, APOA5, CTD-2022H16.3, RP11-248C1.3, SLC32A1, RP5-981L23.2, LHFPL7, OR2AG1, OR5H15, ART1, OR1N2, SOCS5P1, AC020915.2, GPR25,
RP13-75G22.1, RP11-382B18.3, RP11-626K17.5, AC073135.3, CICP9, KRT18P29, GMCL1P2, TRIM43CP, PCDHA14, AC139712.2, PRELID3BP6, USP17L15, GPR148, RP13-395E19.2, RP11-530N7.2, HMGB3P6, KRT18P54, PMM2P1, KHSRPP1, RP11-227D13.2, NDUFAF4P1, PRAMEF14, RP11-616L12.4, KRT8P38, RP11-395L14.13,
KRT8P35, RP4-614C10.4, SBF1P1, RP11-173G21.1, CDC37P1, CSPG4P13, RP11-147L13.7, RP11-373N24.2, C19orf67, ADGRB1, HTR3E, OR11I1P, ABHD17AP4, SLC22A7, RP11-313I2.13, ABHD17AP6, DYNC1I2P1, SPATA31E1, NLRP6, AGRP, RP11-101B14.1, SCRT2, RP11-757F18.3, DNAJA1P1, GRID2IP,
MRGPRE, GRK1, DUSP8P1, GGT3P, USP17L22, AC009948.7, USP17L20, ZNF705A, GGTLC5P, RP11-433C9.3, EIF4BP3, CICP13, ABCB11, RP1-180M12.1, USP24P1, CA15P2, CH17-140K24.8, GGT1, PHF24, DPRXP7, RP4-592A1.2, DUX4, RP11-284B18.3, PCDHB8, GCM2,
SIRPAP1, ZAN, ADGRF3, CTD-2272D18.2, AC005539.2, MPPED1, RP11-529J17.1, RP4-560B9.4, PLEKHA7, SETP20, USP17L16P, TPBGL, OR2AG2, HNRNPA1P10, HK2P1, ELOA3BP, RP11-443I9.1, EDAR, NLRP3P1, MTATP6P7, WDR72, TUBB8P9, KIR2DL3, STAC2, FOXI3,
CTD-3006G17.2, LETM1P2, SSTR3, DGKZP1, SCN10A, ACVR1C, RP11-758I14.2, RAB1C, OR2B2, AC112229.1, RP11-540D14.8, ANP32BP1, EGLN1P1, LDC1P, RP11-359B20.1, POM121L6P, CCKBR, ESRRAP2, CRYBA1, ZNF209P, MAGED4, GAS2, SHROOM2, HNRNPA1P7, GUCY2D,
LGR4, RASSF9, ADAMTS17, FOLH1B, RP5-837M10.1, SFRP5, TUBB8P4, TP63, RPS3AP25, ATP11B, RP11-527L4.9, KRT17P3, FBN3, RNF43, GRM1, AL358852.1, B3GNT5, CSRNP3, BRAT1, CPNE6, LRIG3, AC139103.1, SOX18, ESPNP, CYP4F11,
GABRR2, STYXL2, FAAH, PRSS51, AHCYP2, C16orf82, PRSS37, CROCCP4, RP11-701H24.9, IL31RA, FAR1, MYH6, MYO5C, PCDH20, BACH2, PTBP3, DOC2GP, IL1RAPL2, JAG1, ZNF263, TAS2R5, SMARCE1P3, ALOX12P2, ZMYM2, KRTAP10-4,
MTUS1, OTOG, RP11-76H14.2, ARF4P3, CPD, MTSS1, DENND6A, ADAMTS7P3, LARP1BP1, SETP5, GCLC, ERMP1, RASSF6, EHF, ZNF493, DSG2, REM1, PCDHB12, WFIKKN2, CERS6, LRRTM4, RP11-241J12.1, EPCAM, CAMSAP2, RP11-214J9.1,
ITGA6, NOP56, BPIFA3, RGS6, IL18R1, FRMD4B, NDRG1, SAMD5, SEMA3C, CMTM4, GALNT3, GPHA2, FMNL2, CYP4F29P, ZFP69B, RP1-21O18.3, PAX9, POTEF, DST, RACK1, TPD52, UBAP2, PTGER4, PPP4R3B, CTD-3214H19.4
